GO term: mesonephric tubule development
Species: Macaca mulatta
Database: Gene Ontology annotations
Description: The progression of a mesonephric tubule over time, from its initial formation to the mature structure. A mesonephric tubule is an epithelial tube that is part of the mesonephros.
Identifier: GO:0072164
Parent terms: is a tube development; is a mesonephric epithelium development
Child terms with annotated genes: ureteric bud development (38); anterior mesonephric tubule development (1); posterior mesonephric tubule development (1); mesonephric tubule morphogenesis (20); mesonephric duct development (4)
Aspect: biological process
Evidence codes: IEA electronic annotation

Genes annotated directly (2):
- PKD1 (polycystin 1, transient receptor potential channel interacting): involved in, IEA
- PKD2 (polycystin 2, transient receptor potential cation channel): involved in, IEA

Further genes annotated to more specific terms (38):
ARG2 BMP2 BMP4 BMP7 BMPER CALB1 CER1 CRLF1 EPCAM FGF1 FGF2 FOXD1 FOXJ1 GATA3 GPC3 GREM1 HES1 HS3ST3A1 KIF26B LHX1 LOC114673061 NOG OSR1 PAX2 PAX8
SFRP1 SIX1 SLIT2 SMAD1 SMAD2 SMAD3 SMAD5 SMAD6 SMAD7 SOX9 TGFB1 WNT11 WT1
